osmosensor activity
Saccharomyces cerevisiae S288C, Gene Ontology annotations

Sensing extracellular osmolarity to initiate a change in cell activity, and spanning the membrane of the cell.

Identifier: GO:0005034
Parent terms: is a transmembrane signaling receptor activity; is a molecular sensor activity
Aspect: molecular function
Evidence codes: IBA biological aspect of ancestor; IDA direct assay; IEA electronic annotation; IGI genetic interaction; IMP mutant phenotype; IPI physical interaction

Genes annotated directly (4):
- HKR1 (Hkr1p): enables, IGI with MSB2 PMID:17627274; IEA; IBA
- MSB2 (Msb2p): enables, IMP PMID:12052881; IEA; IBA
- SHO1 (osmosensor SHO1): enables, IPI with PBS2 PMID:7624781
- SLN1 (histidine kinase): enables, IDA PMID:12821642

Complexes and other annotated entities (1):
- OPY2-MSB2 osmosensory complex: enables, IDA PMID:26598606
